# Stem cell, Bone marrow

Organism: Homo sapiens
Source: CellMarker 2.0
Tissue: Bone marrow
Condition: normal

Marker genes (4):
- SOX4 (SRY-box transcription factor 4): experiment (PMID 35365767)
- GAS1 (growth arrest specific 1): experiment (PMID 35365767)
- DPP4 (dipeptidyl peptidase 4): reported as CD26; experiment (PMID 35365767)
- CD34 (CD34 molecule): experiment (PMID 32814027, 34516827)

Cell Ontology: CL:0000034
Papers: Coexpression of CD71 and CD117 Identifies an Early Unipotent Neutrophil Progenitor Population in Human Bone Marrow. Immunity 2020 (PMID 32814027) | Single-cell profiling of human bone marrow progenitors reveals mechanisms of failing erythropoiesis in Diamond-Blackfan anemia. Science translational medicine 2021 (PMID 34516827) | Single-cell RNA sequencing analysis of human bone-marrow-derived mesenchymal stem cells and functional subpopulation identification. Experimental & molecular medicine 2022 (PMID 35365767)
